post-translational protein targeting to endoplasmic reticulum membrane (GO:0006620)
Mus musculus, miEAA, GO Annotations indirect mature

microRNAs (24):
mmu-miR-466f-3p, mmu-miR-541-5p, mmu-miR-758-3p, mmu-miR-223-3p, mmu-miR-324-3p, mmu-miR-301b-3p, mmu-miR-425-5p, mmu-miR-17-5p, mmu-miR-181a-5p, mmu-miR-15a-5p, mmu-miR-30e-5p, mmu-miR-7b-5p, mmu-miR-669c-3p, mmu-miR-467f, mmu-miR-24-3p, mmu-miR-136-5p, mmu-miR-34b-5p, mmu-miR-297a-5p, mmu-miR-703, mmu-miR-340-5p, mmu-miR-26a-5p, mmu-miR-466i-3p, mmu-miR-466q, mmu-miR-149-5p
